Curated Gene Ontology annotations of one organism
Evidence codes: IDA direct assay; IPI physical interaction

D-glucose binding (molecular function, GO:0005536)
- C0HJY1 (Concanavalin V): enables, IDA PMID:27737777; enables, IDA PMID:24519628

D-mannose binding (molecular function, GO:0005537)
- C0HJY1: enables, IDA PMID:27737777; enables, IDA PMID:24519628

calcium ion binding (molecular function, GO:0005509)
- C0HJY1: enables, IDA PMID:27737777

manganese ion binding (molecular function, GO:0030145)
- C0HJY1: enables, IDA PMID:27737777

protein binding (molecular function, GO:0005515)
- P81461 (Concanavalin-A): enables, IPI with UniProtKB:P02789 PMID:7881176

Organism: Canavalia cathartica
